microRNA set: ephrin receptor binding (GO:0046875)
Species: Mus musculus
Database: miEAA, GO Annotations indirect mature

microRNAs (74):
mmu-let-7b-5p mmu-miR-106a-5p mmu-miR-129-5p mmu-miR-135a-5p mmu-miR-142a-5p mmu-miR-149-5p mmu-miR-150-5p mmu-miR-155-5p mmu-miR-15a-5p mmu-miR-16-5p mmu-miR-17-5p mmu-miR-181a-5p mmu-miR-1970 mmu-miR-19b-3p mmu-miR-200b-3p mmu-miR-204-5p mmu-miR-20a-5p mmu-miR-211-5p mmu-miR-22-5p mmu-miR-24-3p mmu-miR-26a-5p mmu-miR-27a-3p mmu-miR-27b-3p mmu-miR-297b-3p mmu-miR-301b-3p
mmu-miR-3059-5p mmu-miR-3093-5p mmu-miR-30e-5p mmu-miR-324-3p mmu-miR-329-3p mmu-miR-335-3p mmu-miR-340-5p mmu-miR-345-3p mmu-miR-3473d mmu-miR-362-3p mmu-miR-3971 mmu-miR-466a-3p mmu-miR-466d-3p mmu-miR-466d-5p mmu-miR-466e-3p mmu-miR-466f-3p mmu-miR-466i-3p mmu-miR-466i-5p mmu-miR-466k mmu-miR-466l-5p mmu-miR-466m-3p mmu-miR-466o-3p mmu-miR-467f mmu-miR-467g mmu-miR-5098
mmu-miR-5101 mmu-miR-541-5p mmu-miR-543-3p mmu-miR-590-3p mmu-miR-599 mmu-miR-668-3p mmu-miR-669a-3-3p mmu-miR-669a-3p mmu-miR-669b-5p mmu-miR-669c-5p mmu-miR-669f-3p mmu-miR-669n mmu-miR-669o-3p mmu-miR-672-5p mmu-miR-673-5p mmu-miR-674-5p mmu-miR-694 mmu-miR-743a-3p mmu-miR-743b-3p mmu-miR-744-5p mmu-miR-762 mmu-miR-7b-5p mmu-miR-872-5p mmu-miR-9-5p
